microRNA set: mir-1248
Species: Homo sapiens
Database: miEAA, miRBase Family precursor

microRNAs (1):
- hsa-mir-1248
